Disease: syndromic X-linked intellectual disability 94
Species: Homo sapiens
Database: GenCC gene-disease validity submissions
Identifier: MONDO:0010402

Genes (1):
- GRIA3 (glutamate ionotropic receptor AMPA type subunit 3): limited (x-linked, Ambry Genetics); strong (x-linked, Labcorp Genetics (formerly Invitae)) PMID:17989220 PMID:25644381; definitive (x-linked, G2P) PMID:17989220; strong (x-linked, PanelApp Australia) PMID:17989220 PMID:32977175
